Gene set: Pulmonary valve stenosis
Species: Homo sapiens
Database: Enrichr library Rare Diseases AutoRIF Gene Lists
Set type: genes associated with a disease
Resource: https://amp.pharm.mssm.edu/geneshot/

Genes (121):
- RAN (RAN, member RAS oncogene family)
- GAB1 (GRB2 associated binding protein 1)
- KIN (Kin17 DNA and RNA binding protein)
- EGFR (epidermal growth factor receptor)
- MAP2K2 (mitogen-activated protein kinase kinase 2)
- VIP (vasoactive intestinal peptide)
- GATA4 (GATA binding protein 4)
- SOS1 (SOS Ras/Rac guanine nucleotide exchange factor 1)
- ATM (ATM serine/threonine kinase)
- CHAT (choline O-acetyltransferase)
- TG (thyroglobulin)
- GLS (glutaminase)
- MPI (mannose phosphate isomerase)
- MOK (MOK protein kinase)
- ABO (ABO, alpha 1-3-N-acetylgalactosaminyltransferase and alpha 1-3-galactosyltransferase)
- SCD (stearoyl-CoA desaturase)
- CAD (carbamoyl-phosphate synthetase 2, aspartate transcarbamylase, and dihydroorotase)
- LAT (linker for activation of T cells)
- NFATC1 (nuclear factor of activated T cells 1)
- TF (transferrin)
- ATP2A2 (ATPase sarcoplasmic/endoplasmic reticulum Ca2+ transporting 2)
- LPA (lipoprotein(a))
- ELN (elastin)
- RHOA (ras homolog family member A)
- MAP2K1 (mitogen-activated protein kinase kinase 1)
- CPE (carboxypeptidase E)
- MVD (mevalonate diphosphate decarboxylase)
- NRAS (NRAS proto-oncogene, GTPase)
- POLI (DNA polymerase iota)
- NKX2-5 (NK2 homeobox 5)
- BAX (BCL2 associated X, apoptosis regulator)
- PDE5A (phosphodiesterase 5A)
- INA (internexin neuronal intermediate filament protein alpha)
- COIL (coilin)
- SRI (sorcin)
- CA2 (carbonic anhydrase 2)
- C2 (complement C2)
- VWF (von Willebrand factor)
- GAN (gigaxonin)
- APCS (amyloid P component, serum)
- JAG1 (jagged canonical Notch ligand 1)
- BAD (BCL2 associated agonist of cell death)
- CIC (capicua transcriptional repressor)
- RIT1 (Ras like without CAAX 1)
- HGS (hepatocyte growth factor-regulated tyrosine kinase substrate)
- AGA (aspartylglucosaminidase)
- CBL (Cbl proto-oncogene)
- MOS (MOS proto-oncogene, serine/threonine kinase)
- ACE (angiotensin I converting enzyme)
- CHIA (chitinase acidic)
- MTHFR (methylenetetrahydrofolate reductase)
- DAO (D-amino acid oxidase)
- PVR (PVR cell adhesion molecule)
- SMAD1 (SMAD family member 1)
- BCR (BCR activator of RhoGEF and GTPase)
- TBX5 (T-box transcription factor 5)
- DSE (dermatan sulfate epimerase)
- TPR (translocated promoter region, nuclear basket protein)
- MGP (matrix Gla protein)
- RHD (Rh blood group D antigen)
- NOTO (notochord homeobox)
- KIT (KIT proto-oncogene, receptor tyrosine kinase)
- SRC (SRC proto-oncogene, non-receptor tyrosine kinase)
- KRAS (KRas proto-oncogene, GTPase)
- FBN1 (fibrillin 1)
- TAT (tyrosine aminotransferase)
- HRAS (HRas proto-oncogene, GTPase)
- STS (steroid sulfatase)
- PML (PML nuclear body scaffold)
- TTPA (alpha tocopherol transfer protein)
- PTS (6-pyruvoyltetrahydropterin synthase)
- MSN (moesin)
- NOS3 (nitric oxide synthase 3)
- RAF1 (Raf-1 proto-oncogene, serine/threonine kinase)
- ARC (activity regulated cytoskeleton associated protein)
- APC (APC regulator of Wnt signaling pathway)
- NF1 (neurofibromin 1)
- GSK3B (glycogen synthase kinase 3 beta)
- MPG (N-methylpurine DNA glycosylase)
- HAND2 (heart and neural crest derivatives expressed 2)
- AMN (amnion associated transmembrane protein)
- IDE (insulin degrading enzyme)
- GLA (galactosidase alpha)
- SMAD4 (SMAD family member 4)
- HP (haptoglobin)
- BMP2 (bone morphogenetic protein 2)
- POLE (DNA polymerase epsilon, catalytic subunit)
- CD34 (CD34 molecule)
- RHO (rhodopsin)
- SHOC2 (SHOC2 leucine rich repeat scaffold protein)
- PAM (peptidylglycine alpha-amidating monooxygenase)
- MARCO (macrophage receptor with collagenous structure)
- NMS (neuromedin S)
- PAH (phenylalanine hydroxylase)
- PSD (pleckstrin and Sec7 domain containing)
- PTPN11 (protein tyrosine phosphatase non-receptor type 11)
- CCL5 (C-C motif chemokine ligand 5)
- AVP (arginine vasopressin)
- GGCX (gamma-glutamyl carboxylase)
- CRP (C-reactive protein)
- REN (renin)
- ITCH (itchy E3 ubiquitin protein ligase)
- C3 (complement C3)
- ICAM1 (intercellular adhesion molecule 1)
- HAND1 (heart and neural crest derivatives expressed 1)
- KY (kyphoscoliosis peptidase)
- ANG (angiogenin)
- BRAF (B-Raf proto-oncogene, serine/threonine kinase)
- CFD (complement factor D)
- BID (BH3 interacting domain death agonist)
- SELL (selectin L)
- MVP (major vault protein)
- FEV (FEV transcription factor, ETS family member)
- HIRA (histone cell cycle regulator)
- MTOR (mechanistic target of rapamycin kinase)
- NODAL (nodal growth differentiation factor)
- MAL (mal, T cell differentiation protein (MAL blood group))
- MIP (major intrinsic protein of lens fiber)
- BOLL (boule RNA binding protein)
- DOLK (dolichol kinase)
- LARS1 (leucyl-tRNA synthetase 1)
